# Elevated expression in T-cells (cell type (protein)) (part 1 of 2)

Organism: Homo sapiens
Source: Human Protein Atlas

Genes (965):
- TAGAP: (group enriched, 24710.0 Intensity)
- LCP1: (group enriched, 626222655.5 Intensity)
- GYPC: (group enriched, 2182501.6 Intensity)
- VAV1: (group enriched, 42280380.9 Intensity)
- KDM5A: (cell type enhanced, 2509753.3 Intensity)
- HLA-E: (group enriched, 6261673.1 Intensity)
- SH2B2: (cell type enhanced, 936040.2 Intensity)
- TIFAB: (group enriched, 413255.1 Intensity)
- SDE2: (group enriched, 231253.5 Intensity)
- LAPTM5 (lysosomal protein transmembrane 5): (group enriched, 38437.2 Intensity)
- PARP14: (cell type enhanced, 32897381.6 Intensity)
- FKBPL: (cell type enhanced, 793653.9 Intensity)
- RBM45: (cell type enhanced, 418628.1 Intensity)
- CCDC30: (cell type enriched, 229983.0 Intensity)
- FGD2: (group enriched, 55984382.3 Intensity)
- TINF2: (cell type enhanced, 405166.9 Intensity)
- MYBL2: (cell type enriched, 295953.5 Intensity)
- ZNF397: (cell type enriched, 3929116.2 Intensity)
- NOP2: (cell type enhanced, 65114369.4 Intensity)
- TLR1: (group enriched, 765890.5 Intensity)
- RASGRP2 (RAS guanyl releasing protein 2): (group enriched, 8705057.0 Intensity)
- RAC2: (cell type enhanced, 23153270.1 Intensity)
- TCF7: (cell type enriched, 8711648.2 Intensity)
- THAP11: (cell type enhanced, 2280272.7 Intensity)
- CD3G: (cell type enriched, 4464735.2 Intensity)
- MPHOSPH10: (cell type enhanced, 3527209.8 Intensity)
- ARHGDIB: (cell type enhanced, 90438586.8 Intensity)
- AIP: (cell type enhanced, 29612135.3 Intensity)
- TNIP1: (cell type enhanced, 3004149.3 Intensity)
- TBC1D10C: (group enriched, 28935456.1 Intensity)
- SENP1: (cell type enhanced, 481902.2 Intensity)
- PIK3R6: (group enriched, 721306.2 Intensity)
- KLF2: (group enriched, 178090.7 Intensity)
- USP36: (group enriched, 404118.7 Intensity)
- FGFR1OP2 (FGFR1 oncogene partner 2): (cell type enhanced, 3237229.9 Intensity)
- RASSF2: (group enriched, 10307267.4 Intensity)
- SENP7: (cell type enhanced, 742024.0 Intensity)
- TRPV2: (cell type enhanced, 1046661.2 Intensity)
- YJU2B: (cell type enhanced, 360096.0 Intensity)
- SNX11: (cell type enhanced, 3236697.0 Intensity)
- MKI67: (group enriched, 5854314.7 Intensity)
- PLVAP: (cell type enhanced, 3044021.4 Intensity)
- ABI3: (group enriched, 9051210.9 Intensity)
- ZNF652: (cell type enhanced, 762005.2 Intensity)
- OBI1: (group enriched, 137412.7 Intensity)
- GRK6: (cell type enhanced, 3905508.1 Intensity)
- MMS22L: (cell type enhanced, 243974.4 Intensity)
- TRAF1: (cell type enhanced, 4936509.4 Intensity)
- ARHGAP22: (cell type enriched, 535978.2 Intensity)
- ARHGAP9: (group enriched, 16695789.4 Intensity)
- CNN2: (cell type enhanced, 17260703.2 Intensity)
- BANK1: (group enriched, 11926458.1 Intensity)
- MBD4: (group enriched, 7087389.6 Intensity)
- ACKR1: (group enriched, 472508.9 Intensity)
- OAS2: (group enriched, 16837910.8 Intensity)
- EPC2: (cell type enhanced, 543214.2 Intensity)
- TRERF1: (group enriched, 273055.5 Intensity)
- SELENOH: (cell type enhanced, 18490102.2 Intensity)
- CD8A: (cell type enriched, 14230682.0 Intensity)
- PPP6R1: (cell type enhanced, 15788095.4 Intensity)
- RRP36: (cell type enhanced, 1411728.7 Intensity)
- DDX31 (DEAD-box helicase 31): (cell type enhanced, 2276678.8 Intensity)
- EML3: (cell type enhanced, 25072923.3 Intensity)
- IKZF3: (group enriched, 7998358.2 Intensity)
- PHF1: (cell type enhanced, 3274726.1 Intensity)
- NCAPH2 (non-SMC condensin II complex subunit H2): (group enriched, 249469.0 Intensity)
- TDRD9 (tudor domain containing 9): (group enriched, 2507657.6 Intensity)
- BCL11B: (cell type enhanced, 5124937.7 Intensity)
- CDK13: (cell type enhanced, 1170253.7 Intensity)
- MAP4K1: (group enriched, 9185903.7 Intensity)
- TBC1D25: (group enriched, 702843.2 Intensity)
- FCHO1: (cell type enhanced, 504754.9 Intensity)
- CD48: (cell type enhanced, 2657932.5 Intensity)
- MAML2: (cell type enhanced, 384428.8 Intensity)
- RSBN1L: (group enriched, 938281.0 Intensity)
- KHDC4: (group enriched, 252822.4 Intensity)
- FLI1: (cell type enhanced, 6002159.8 Intensity)
- PPP1R16B: (group enriched, 440136.3 Intensity)
- LIME1: (cell type enhanced, 726134.0 Intensity)
- FCRL1: (group enriched, 338884.1 Intensity)
- CLK1: (group enriched, 1055439.2 Intensity)
- FNBP4: (cell type enhanced, 3993359.3 Intensity)
- STAT5A: (cell type enhanced, 46784362.8 Intensity)
- DROSHA: (cell type enhanced, 563735.3 Intensity)
- CFAP99: (cell type enhanced, 51725910.6 Intensity)
- MAML1: (cell type enhanced, 272492.1 Intensity)
- ATP11C: (group enriched, 2017977.0 Intensity)
- LPXN: (group enriched, 14211255.0 Intensity)
- PPP1R18: (group enriched, 26246014.0 Intensity)
- CRY1: (group enriched, 277110.1 Intensity)
- OSBPL7: (group enriched, 13592.4 Intensity)
- JAK3: (group enriched, 3278072.5 Intensity)
- POLR1E: (cell type enhanced, 4567786.4 Intensity)
- RLN1: (cell type enhanced, 61378.9 Intensity)
- CSK (C-terminal Src kinase): (group enriched, 68115082.9 Intensity)
- INPP5D: (group enriched, 54629672.5 Intensity)
- SCN10A: (group enriched, 13664.4 Intensity)
- H1-3: (cell type enriched, 197861.1 Intensity)
- CD5: (cell type enhanced, 6633650.9 Intensity)
- DDX55: (cell type enhanced, 1279655.6 Intensity)
- MAZ: (group enriched, 1427156.6 Intensity)
- UTP25: (cell type enhanced, 2230072.6 Intensity)
- BCL10: (cell type enhanced, 1991125.9 Intensity)
- ZNHIT2: (group enriched, 411937.7 Intensity)
- R3HCC1L: (group enriched, 273677.2 Intensity)
- WWP1: (cell type enhanced, 1158041.0 Intensity)
- GIMAP1: (cell type enhanced, 62482859.0 Intensity)
- TRPT1: (cell type enhanced, 45182.0 Intensity)
- FCER1G: (group enriched, 3043959.0 Intensity)
- SUV39H1: (group enriched, 15833.6 Intensity)
- RAB37: (cell type enhanced, 623480.2 Intensity)
- PSTPIP1: (group enriched, 2266275.6 Intensity)
- ARID3B: (group enriched, 820468.7 Intensity)
- GMIP: (group enriched, 11035689.0 Intensity)
- PTPN7: (group enriched, 5591523.2 Intensity)
- ZNF518B: (group enriched, 20908.7 Intensity)
- SEPTIN1: (group enriched, 78316719.3 Intensity)
- CD247: (cell type enriched, 7371726.2 Intensity)
- ALOX15: (group enriched, 1502607.4 Intensity)
- ERICH1: (group enriched, 372498.0 Intensity)
- CDKN1B: (cell type enhanced, 937675.2 Intensity)
- SOAT1 (sterol O-acyltransferase 1): (cell type enhanced, 727367.0 Intensity)
- PCNP: (cell type enhanced, 6039932.8 Intensity)
- STARD9: (group enriched, 865265.6 Intensity)
- MSL2: (cell type enhanced, 667402.4 Intensity)
- CAPN6: (cell type enhanced, 1369426.8 Intensity)
- RBM7: (cell type enhanced, 1784985.4 Intensity)
- ZNF22: (group enriched, 2869746.8 Intensity)
- SLCO2A1: (group enriched, 1672854.9 Intensity)
- MPLKIP: (group enriched, 313937.0 Intensity)
- H1-4: (cell type enhanced, 3381360376.4 Intensity)
- MOB3A: (group enriched, 9678443.2 Intensity)
- ARAP1: (group enriched, 16282648.2 Intensity)
- UBXN2A: (cell type enhanced, 8111.3 Intensity)
- TSSC4: (cell type enhanced, 1147444.8 Intensity)
- CD19: (group enriched, 489789.6 Intensity)
- RRP1B (ribosomal RNA processing 1B): (cell type enhanced, 11431486.4 Intensity)
- INO80C: (cell type enhanced, 1231701.2 Intensity)
- DUSP16: (group enriched, 2091627.1 Intensity)
- MED13: (cell type enhanced, 130397.2 Intensity)
- ANXA10: (cell type enriched, 365420.7 Intensity)
- CD300A: (group enriched, 183953.8 Intensity)
- PAN3: (group enriched, 1691315.1 Intensity)
- PSD4: (cell type enhanced, 6576223.1 Intensity)
- DAPK2: (cell type enhanced, 4574595.0 Intensity)
- EFCAB5: (group enriched, 618631.3 Intensity)
- ZKSCAN4: (group enriched, 730582.3 Intensity)
- ABHD17A: (cell type enhanced, 803370.5 Intensity)
- SLC25A30: (cell type enhanced, 460967.9 Intensity)
- ZC3H12A: (cell type enhanced, 814544.4 Intensity)
- IRAG2: (cell type enhanced, 1651044.4 Intensity)
- IFRD2: (cell type enhanced, 2030435.8 Intensity)
- HMGXB4: (cell type enhanced, 679143.8 Intensity)
- MBD2: (cell type enhanced, 3561053.4 Intensity)
- THEMIS: (cell type enhanced, 4699674.2 Intensity)
- ADGRV1: (cell type enhanced, 3981281.0 Intensity)
- ZC3H12D: (group enriched, 1289618.3 Intensity)
- DCK: (group enriched, 12505398.5 Intensity)
- KMT2B (lysine methyltransferase 2B): (cell type enhanced, 1233199.7 Intensity)
- SASH3: (group enriched, 2434938.1 Intensity)
- FSAF1: (cell type enhanced, 553909.8 Intensity)
- L3MBTL3: (group enriched, 159586.4 Intensity)
- TIE1: (group enriched, 243476.6 Intensity)
- PRKD3: (cell type enhanced, 249161.7 Intensity)
- RIPOR2: (cell type enhanced, 46285010.1 Intensity)
- BRPF1: (cell type enhanced, 255304.9 Intensity)
- ZNF32 (zinc finger protein 32): (group enriched, 37274.1 Intensity)
- HLA-F: (cell type enhanced, 10156333.5 Intensity)
- NIN: (cell type enhanced, 1250059.8 Intensity)
- REST: (group enriched, 35902.7 Intensity)
- HIVEP2: (cell type enhanced, 339422.3 Intensity)
- BOD1L1: (cell type enhanced, 2759514.5 Intensity)
- CPA3: (group enriched, 104845057.7 Intensity)
- PTPN6: (cell type enhanced, 399898811.2 Intensity)
- EVL: (group enriched, 28668580.6 Intensity)
- MSL1: (cell type enhanced, 720166.0 Intensity)
- FBXW5: (cell type enhanced, 6770258.6 Intensity)
- ANO9: (group enriched, 1797990.8 Intensity)
- ITGA4: (cell type enhanced, 5140389.6 Intensity)
- FAM111A: (group enriched, 306751.4 Intensity)
- CSF2RA: (group enriched, 2190937.0 Intensity)
- ZNF384: (cell type enhanced, 665632.5 Intensity)
- IL7R: (cell type enriched, 122664.4 Intensity)
- C1orf174: (group enriched, 1119242.4 Intensity)
- CPSF4 (cleavage and polyadenylation specific factor 4): (cell type enhanced, 504870.6 Intensity)
- CAPZA1: (cell type enhanced, 56580205.7 Intensity)
- PNRC1: (cell type enriched, 1264769.4 Intensity)
- STK26: (cell type enhanced, 4528756.9 Intensity)
- PDCD1: (cell type enriched, 884918.2 Intensity)
- DOCK8: (group enriched, 51329208.5 Intensity)
- STK4: (group enriched, 41265735.1 Intensity)
- ATM: (cell type enhanced, 47695645.5 Intensity)
- LTV1: (group enriched, 5591006.8 Intensity)
- ZNF48: (cell type enhanced, 59978.0 Intensity)
- BICRAL: (cell type enhanced, 164869.3 Intensity)
- DNAAF19: (group enriched, 1395102.9 Intensity)
- CASP1: (cell type enhanced, 10963816.8 Intensity)
- ZNF217: (group enriched, 813816.3 Intensity)
- PYGO2: (cell type enhanced, 445468.4 Intensity)
- LAT: (cell type enriched, 166885.2 Intensity)
- VAV3: (cell type enhanced, 10200063.6 Intensity)
- CCDC137: (group enriched, 618053.2 Intensity)
- FAM32A: (cell type enhanced, 998901.7 Intensity)
- DNTTIP1: (group enriched, 725248.8 Intensity)
- RFLNB (refilin B): (group enriched, 284415.2 Intensity)
- TAF3: (cell type enhanced, 1709245.4 Intensity)
- HLA-DQA1: (group enriched, 5887056.0 Intensity)
- ZBTB24: (cell type enhanced, 54224.7 Intensity)
- NFATC2: (group enriched, 12239755.8 Intensity)
- GLT1D1: (group enriched, 258069.5 Intensity)
- PTPRC: (group enriched, 139781255.6 Intensity)
- IGKV1-17: (group enriched, 126552.0 Intensity)
- EED: (cell type enhanced, 16890592.5 Intensity)
- TUBA4B: (group enriched, 45496944.8 Intensity)
- INIP: (cell type enhanced, 335810.5 Intensity)
- TLR9: (group enriched, 1846961.6 Intensity)
- CCDC82: (group enriched, 2349758.6 Intensity)
- SCAF4: (cell type enhanced, 6543390.4 Intensity)
- FNDC11: (group enriched, 29776.0 Intensity)
- RBM34: (cell type enhanced, 8869213.5 Intensity)
- ISG20L2: (cell type enhanced, 2900033.1 Intensity)
- C1D: (group enriched, 1254796.1 Intensity)
- SH3KBP1: (group enriched, 82027191.6 Intensity)
- POM121C: (cell type enhanced, 2058087.6 Intensity)
- MTF2: (cell type enriched, 2003440.1 Intensity)
- STIL: (group enriched, 1170065.6 Intensity)
- ZSCAN29: (cell type enriched, 4577.4 Intensity)
- CASP8: (cell type enhanced, 4769006.6 Intensity)
- TRAF5: (cell type enhanced, 691644.1 Intensity)
- BTK: (cell type enhanced, 10460745.8 Intensity)
- DENND2D: (cell type enhanced, 13525205.9 Intensity)
- RNF113A: (group enriched, 539106.6 Intensity)
- SCML4: (cell type enriched, 62255.1 Intensity)
- HMGB2: (cell type enhanced, 58105442.1 Intensity)
- PHF23: (group enriched, 1697529.5 Intensity)
- TADA1: (cell type enhanced, 463292.4 Intensity)
- FCRL3: (group enriched, 12326.2 Intensity)
- CREBL2: (group enriched, 176327.0 Intensity)
- GEMIN6: (cell type enhanced, 496118.4 Intensity)
- ITGB1BP1: (cell type enhanced, 216451.7 Intensity)
- RNF34: (cell type enriched, 1316299.0 Intensity)
- GON4L (gon-4 like): (cell type enhanced, 474020.4 Intensity)
- UBE2J1: (cell type enhanced, 1977613.0 Intensity)
- IRF7: (group enriched, 238919.8 Intensity)
- POLM (DNA polymerase mu): (cell type enriched, 855221.2 Intensity)
- ELF1 (E74 like ETS transcription factor 1): (cell type enhanced, 26579975.5 Intensity)
- INO80E: (cell type enriched, 29504.6 Intensity)
- CD1C: (group enriched, 964065.4 Intensity)
- BRAP (BRCA1 associated protein): (cell type enhanced, 1083859.3 Intensity)
- SPECC1: (cell type enhanced, 4876394.8 Intensity)
- CBLB: (cell type enhanced, 705273.8 Intensity)
- KDM3A: (group enriched, 189353.9 Intensity)
- NR1H3 (nuclear receptor subfamily 1 group H member 3): (group enriched, 444138.1 Intensity)
- GPSM3: (group enriched, 2305656.7 Intensity)
- PTGES: (cell type enhanced, 4604679.5 Intensity)
- SEMA3A: (cell type enhanced, 5209015.7 Intensity)
- MAFK: (cell type enhanced, 76141.8 Intensity)
- IFRD1: (cell type enhanced, 202388.6 Intensity)
- TAF9B: (cell type enhanced, 275234.1 Intensity)
- HMGN2: (group enriched, 2603465.0 Intensity)
- TAP1: (group enriched, 38115503.7 Intensity)
- ARHGAP15 (Rho GTPase activating protein 15): (group enriched, 7279783.7 Intensity)
- ZNF622: (cell type enhanced, 1855172.8 Intensity)
- ABT1: (cell type enhanced, 2235737.7 Intensity)
- FBRSL1: (group enriched, 95227.4 Intensity)
- NYNRIN: (cell type enhanced, 1707534.9 Intensity)
- CREBRF: (group enriched, 1038160.6 Intensity)
- ZNF143: (group enriched, 466986.2 Intensity)
- PRR12: (cell type enhanced, 1524032.0 Intensity)
- STK10: (group enriched, 29157418.0 Intensity)
- IKBKE: (group enriched, 1467299.8 Intensity)
- SATB1: (group enriched, 5307259.8 Intensity)
- CD74: (group enriched, 18147602.8 Intensity)
- BLNK: (cell type enhanced, 847266.6 Intensity)
- BIN2 (bridging integrator 2): (group enriched, 13955830.0 Intensity)
- APOBEC3D: (group enriched, 540658.2 Intensity)
- FAM53B: (group enriched, 203790.8 Intensity)
- C11orf98: (cell type enhanced, 4624382.0 Intensity)
- SMC6: (cell type enhanced, 7959057.6 Intensity)
- SEPTIN6: (cell type enhanced, 33112276.6 Intensity)
- ING3: (group enriched, 413521.9 Intensity)
- KDM2A: (cell type enhanced, 8097614.1 Intensity)
- MKLN1: (cell type enhanced, 617237.2 Intensity)
- TENT4B: (group enriched, 1402015.5 Intensity)
- RAD9A: (cell type enhanced, 5750215.1 Intensity)
- ALKBH2: (group enriched, 110956.9 Intensity)
- CAMK4: (group enriched, 8109378.7 Intensity)
- WDR55: (cell type enhanced, 1220475.7 Intensity)
- RRM2: (group enriched, 1246019.0 Intensity)
- PPP1R3E: (cell type enhanced, 343418.3 Intensity)
- H3-3B: (cell type enriched, 114188653.5 Intensity)
- DRAP1: (cell type enhanced, 4859983.4 Intensity)
- BABAM2: (cell type enhanced, 3168795.7 Intensity)
- TRAT1: (cell type enriched, 207523.1 Intensity)
- HRNR: (group enriched, 663866.0 Intensity)
- FAM117A: (cell type enriched, 3769841.8 Intensity)
- SFMBT2: (cell type enriched, 120696.4 Intensity)
- CAPN15: (cell type enhanced, 116841.5 Intensity)
- RNASEH2B: (group enriched, 3972873.8 Intensity)
- FCGR3A (Fc gamma receptor IIIa): (group enriched, 643394.1 Intensity)
- FMNL1: (group enriched, 33571334.7 Intensity)
- PSMB10: (cell type enhanced, 17756013.0 Intensity)
- EIF2AK1: (cell type enriched, 1661846.3 Intensity)
- NFKB1: (cell type enhanced, 34241064.8 Intensity)
- HLA-DMB: (group enriched, 1955526.3 Intensity)
- CTDSPL2: (cell type enhanced, 3715562.1 Intensity)
- SCAF8: (cell type enhanced, 1794286.6 Intensity)
- EZH1: (cell type enriched, 487999.6 Intensity)
- RNPEPL1: (group enriched, 192887.3 Intensity)
- CASC3: (cell type enhanced, 485395.5 Intensity)
- CXXC1 (CXXC finger protein 1): (cell type enhanced, 3816142.4 Intensity)
- LIMD2: (group enriched, 4160176.0 Intensity)
- ACAP1: (group enriched, 31414332.9 Intensity)
- RLIM: (group enriched, 679855.2 Intensity)
- ATXN7L1: (group enriched, 185546.7 Intensity)
- INPP5B (inositol polyphosphate-5-phosphatase B): (cell type enhanced, 1271852.7 Intensity)
- LGALS9: (cell type enhanced, 41119428.6 Intensity)
- ITGAL: (group enriched, 18198632.2 Intensity)
- KLF12: (cell type enriched, 273680.7 Intensity)
- TFDP1: (cell type enhanced, 163504.4 Intensity)
- INO80B: (cell type enhanced, 2681618.2 Intensity)
- FRA10AC1: (group enriched, 450740.1 Intensity)
- TRMT13: (cell type enriched, 103988.0 Intensity)
- SLFN5: (cell type enriched, 73384634.3 Intensity)
- EZHIP: (group enriched, 1135262.0 Intensity)
- CD28: (group enriched, 340506.7 Intensity)
- HMGA1: (group enriched, 61071049.5 Intensity)
- STK17A: (cell type enriched, 648767.1 Intensity)
- TAB2: (group enriched, 3134.3 Intensity)
- TSEN54: (group enriched, 337424.5 Intensity)
- RUNX2 (RUNX family transcription factor 2): (cell type enhanced, 259439.1 Intensity)
- CD4 (CD4 molecule): (group enriched, 1920840.6 Intensity)
- CARD11: (cell type enhanced, 9026708.6 Intensity)
- SGO2 (shugoshin 2): (cell type enriched, 247808.5 Intensity)
- TNFRSF1B: (group enriched, 15984.3 Intensity)
- PAPOLB (poly(A) polymerase beta): (cell type enriched, 16327.1 Intensity)
- BBX: (cell type enhanced, 1872098.6 Intensity)
- ELL: (cell type enhanced, 2529501.2 Intensity)
- TTC39C: (cell type enhanced, 826758.2 Intensity)
- STARD3: (group enriched, 2571649.9 Intensity)
- RCSD1: (cell type enhanced, 6359985.4 Intensity)
- NOSIP: (cell type enhanced, 4386294.5 Intensity)
- FUS: (cell type enhanced, 82637670.1 Intensity)
- CD68: (group enriched, 1115826.3 Intensity)
- NSUN5: (cell type enhanced, 18669163.7 Intensity)
- SLC20A2: (group enriched, 1152525.0 Intensity)
- NFKBIE: (group enriched, 333390.8 Intensity)
- MSANTD2: (cell type enhanced, 508625.3 Intensity)
- ZNF34: (cell type enriched, 35369.5 Intensity)
- RUBCN: (group enriched, 619124.5 Intensity)
- NKAPL (NFKB activating protein like): (cell type enriched, 938995.6 Intensity)
- H3-3A (H3.3 histone A): (cell type enriched, 114188653.5 Intensity)
- KPNA5 (karyopherin subunit alpha 5): (group enriched, 2365799.2 Intensity)
- NOP14: (cell type enhanced, 5901146.4 Intensity)
- SUZ12: (cell type enhanced, 1032481.2 Intensity)
- HOMEZ: (cell type enhanced, 851072.3 Intensity)
- CORO7: (group enriched, 90621832.2 Intensity)
- GIMAP2 (GTPase, IMAP family member 2): (cell type enriched, 667853.6 Intensity)
- ZBTB14: (group enriched, 118974.7 Intensity)
- TACC3 (transforming acidic coiled-coil containing protein 3): (group enriched, 1302896.1 Intensity)
- NCBP2: (cell type enhanced, 3716204.6 Intensity)
- POLR2H: (cell type enhanced, 1924567.9 Intensity)
- IMP3: (cell type enhanced, 4416906.6 Intensity)
- CHMP7: (cell type enhanced, 8941708.7 Intensity)
- NSA2: (cell type enhanced, 11551931.4 Intensity)
- TNC: (cell type enhanced, 328570211.0 Intensity)
- TKTL2: (group enriched, 27014553.4 Intensity)
- SPN: (cell type enhanced, 14631571.0 Intensity)
- BLK: (group enriched, 1663162.0 Intensity)
- RIN3: (cell type enhanced, 1134894.6 Intensity)
- APOBEC3G: (cell type enhanced, 6754450.0 Intensity)
- WRN: (group enriched, 607750.9 Intensity)
- IL2RG: (group enriched, 43656.6 Intensity)
- MAP3K8: (cell type enriched, 189803.8 Intensity)
- IKZF1: (group enriched, 16109228.2 Intensity)
- SNX20: (group enriched, 289283.0 Intensity)
- GZMH: (group enriched, 5392080.2 Intensity)
- NLRC3: (group enriched, 3075459.1 Intensity)
- HELLS: (group enriched, 315880.2 Intensity)
- CLEC2B: (group enriched, 69586.1 Intensity)
- MKNK2: (group enriched, 40182.4 Intensity)
- CD96 (CD96 molecule): (cell type enriched, 176039.2 Intensity)
- ARHGEF18: (cell type enhanced, 14114466.7 Intensity)
- GBP1 (guanylate binding protein 1): (cell type enhanced, 42218918.2 Intensity)
- GPR183: (group enriched, 52277.1 Intensity)
- PPM1M: (cell type enhanced, 377112.2 Intensity)
- SPTY2D1: (group enriched, 512255.8 Intensity)
- TAF10: (cell type enhanced, 2076248.2 Intensity)
- HMGN1: (cell type enhanced, 13521089.0 Intensity)
- HTR6: (cell type enriched, 2688125.7 Intensity)
- TMCO6: (group enriched, 127057.4 Intensity)
- PAG1: (cell type enhanced, 770925.4 Intensity)
- PPCDC: (group enriched, 1315166.4 Intensity)
- NIBAN3: (group enriched, 3354934.3 Intensity)
- CCDC86: (group enriched, 2639312.9 Intensity)
- TAPBP: (group enriched, 23762026.9 Intensity)
- TIPE2 (TNF alpha induced protein 8 like 2): (cell type enhanced, 10263375.3 Intensity)
- MBD1: (cell type enhanced, 2753140.5 Intensity)
- CCNT1: (group enriched, 552488.5 Intensity)
- CLCNKB: (cell type enhanced, 10605545.9 Intensity)
- MED11: (group enriched, 376272.2 Intensity)
- ING1 (inhibitor of growth family member 1): (cell type enhanced, 468091.9 Intensity)
- SIRPG (signal regulatory protein gamma): (cell type enriched, 553812.7 Intensity)
- GIMAP5: (cell type enhanced, 21244402.8 Intensity)
- GRIA3: (group enriched, 18019142.7 Intensity)
- BACH2: (group enriched, 588988.2 Intensity)
- RP9: (group enriched, 368561.5 Intensity)
- CCNL1: (cell type enhanced, 791537.8 Intensity)
- CRLF3: (group enriched, 32188748.4 Intensity)
- CD6: (cell type enriched, 985622.4 Intensity)
- ARHGAP6: (group enriched, 1495356.3 Intensity)
- SLAMF6: (group enriched, 2830256.4 Intensity)
- S100PBP: (group enriched, 363960.1 Intensity)
- OGFOD1: (cell type enhanced, 357984.1 Intensity)
- TDP1: (cell type enhanced, 1734406.5 Intensity)
- CNOT8: (cell type enhanced, 118046.6 Intensity)
- MPG: (cell type enhanced, 5542037.3 Intensity)
- ZBTB38: (cell type enhanced, 3019282.4 Intensity)
- KHNYN: (cell type enhanced, 1104117.4 Intensity)
- RECQL: (cell type enhanced, 27934506.2 Intensity)
- NFATC1: (cell type enhanced, 2890872.3 Intensity)
- PIK3IP1 (phosphoinositide-3-kinase interacting protein 1): (group enriched, 7179.4 Intensity)
- SS18L2: (group enriched, 169678.3 Intensity)
- FOXP1: (group enriched, 12395445.4 Intensity)
- MNAT1: (cell type enhanced, 4557524.7 Intensity)
- FOXO1: (group enriched, 213359.8 Intensity)
- PCGF5 (polycomb group ring finger 5): (cell type enhanced, 289008.3 Intensity)
- CCDC71L (coiled-coil domain containing 71 like): (group enriched, 378804.4 Intensity)
- FUT4: (cell type enhanced, 526897.2 Intensity)
- APBB1IP: (group enriched, 18890585.7 Intensity)
- KPTN: (cell type enhanced, 40909.3 Intensity)
- C19orf53: (cell type enhanced, 4670811.1 Intensity)
- ANKRD44: (group enriched, 25456396.9 Intensity)
- SYF2: (cell type enhanced, 95097.7 Intensity)
- ACD: (cell type enhanced, 2472835.6 Intensity)
- SLC25A44: (cell type enhanced, 534064.6 Intensity)
- CEMIP: (group enriched, 27681018.0 Intensity)
- CBFB: (cell type enhanced, 15820799.0 Intensity)
- C2orf42: (cell type enhanced, 143648.7 Intensity)
- RIPK2: (group enriched, 1307011.4 Intensity)
- DDX60: (cell type enhanced, 10647507.4 Intensity)
- MYO1G: (group enriched, 110465789.0 Intensity)
- WDR83: (group enriched, 69740.0 Intensity)
- IL16: (group enriched, 86023524.3 Intensity)
- ARHGEF1: (cell type enhanced, 134057771.1 Intensity)
- RANGRF: (group enriched, 51230.1 Intensity)
- CD37: (cell type enhanced, 8443874.7 Intensity)
- TMEM35B: (group enriched, 29869404.3 Intensity)
- KAT6B: (group enriched, 76649.1 Intensity)
- CGAS: (group enriched, 413401.8 Intensity)
- NFATC3: (cell type enhanced, 788594.3 Intensity)
- EDEM3: (group enriched, 13181853.0 Intensity)
- FAM76B: (cell type enriched, 2755399.0 Intensity)
- ZCCHC10: (group enriched, 84000.0 Intensity)
- DR1: (cell type enhanced, 7995432.1 Intensity)
- PIAS3: (group enriched, 721902.2 Intensity)
- GATAD2A: (cell type enhanced, 8985099.8 Intensity)
- CYTH4: (group enriched, 4113136.4 Intensity)
- DDX18: (cell type enhanced, 23847843.5 Intensity)
- FCRLA: (cell type enhanced, 228912.0 Intensity)
- IRF4: (group enriched, 3856118.8 Intensity)
- ZNF101: (cell type enriched, 465852.5 Intensity)
- IGLV3-16: (cell type enriched, 457407.2 Intensity)
- LEF1: (cell type enriched, 432598.9 Intensity)
- SAMD9: (cell type enhanced, 15260795.3 Intensity)
- ATR (ATR checkpoint kinase): (cell type enhanced, 1409274.9 Intensity)
- MZB1: (group enriched, 21217244.6 Intensity)
- EEIG1: (cell type enhanced, 2064198.0 Intensity)
- PALD1: (cell type enhanced, 833185.2 Intensity)
- GZMM: (cell type enriched, 7092247.5 Intensity)
- TRBV19: (cell type enriched, 456204.7 Intensity)
- KLHL18: (cell type enhanced, 2688133.0 Intensity)
- ALKBH8: (group enriched, 27927.1 Intensity)
- ABHD3: (group enriched, 194817.1 Intensity)
- RFX1: (cell type enhanced, 3784251.2 Intensity)
- F5: (cell type enhanced, 3720174.7 Intensity)
- FSIP2: (cell type enhanced, 37025.2 Intensity)
- RFXAP: (cell type enhanced, 1172448.9 Intensity)
- ZGPAT: (cell type enhanced, 2218747.3 Intensity)
- PCED1B (PC-esterase domain containing 1B): (group enriched, 397865.9 Intensity)
- RBPJ (recombination signal binding protein for immunoglobulin kappa J region): (cell type enriched, 502081.1 Intensity)
- MMRN1 (multimerin 1): (cell type enhanced, 5299246.2 Intensity)
- TSC22D4: (cell type enhanced, 4781062.3 Intensity)
- SKAP1: (cell type enriched, 20348164.6 Intensity)
- ECD: (group enriched, 265722.8 Intensity)
